# mmu-miR-324-5p

Organism: Mus musculus
Source: Enrichr library miRTarBase 2017
Set type: experimentally supported targets of a microRNA
Resource: http://mirtarbase.mbc.nctu.edu.tw/

Genes (11):
- Rcan2 (regulator of calcineurin 2)
- Dip2b (disco interacting protein 2 homolog B)
- Kcnk6 (potassium inwardly-rectifying channel, subfamily K, member 6)
- Slc2a10 (solute carrier family 2 (facilitated glucose transporter), member 10)
- Zbtb21 (zinc finger and BTB domain containing 21)
- Tmc8 (transmembrane channel-like gene family 8)
- Smo (smoothened, frizzled class receptor)
- Zscan12 (zinc finger and SCAN domain containing 12)
- Gjc3 (gap junction protein, gamma 3)
- Vash1 (vasohibin 1)
- Ubxn8 (UBX domain protein 8)
